Organism: Mus musculus
Source: Gene Ontology annotations
Aspect: biological process
Evidence codes: IEA electronic annotation

Genes annotated directly (2):
- Slc25a10 (solute carrier family 25 (mitochondrial carrier, dicarboxylate transporter), member 10): involved in, IEA
- Ucp2 (uncoupling protein 2 (mitochondrial, proton carrier)): involved in, IEA

GO term: oxaloacetate(2-) transmembrane transport
The directed movement of oxaloacetate(2-) across a membrane.
Identifier: GO:1902356
Parent terms: is a oxaloacetate transport; is a carboxylic acid transmembrane transport
